periventricular stratum of r5Ve
Mus musculus, Enrichr library Allen Brain Atlas

Set type: genes expressed above or below the brain average in a brain structure
Resource: http://www.brain-map.org/

Up-regulated or higher (301):
Helq, Rnd2, Slc31a1, Phox2a, Plekha8, Fzd4, Nanos3, Ankrd34b, C9ORF64, Dgkq, Greb1l, Fzd6, Scaper, Krt73, Rps17, Itpkb, Bicc1, Ptprc, C6ORF118, Gas6, Cln8, Ppy, Plekhh2, Gkap1, Slc28a3,
KIAA0391, Zfp69, Cdv3, Znrd2, C2ORF82, Mier3, Rabgap1, Slc10a6, Asb14, Adgrv1, Prodh2, Mrm1, Mkks, Tspan12, Itgb2, Atp11a, Tcn2, Mettl15, Gabpa, Acad8, Poldip3, KIAA1324L, Nek9, Apoo, Csrp2,
Rnf152, Cldn1, CTSV, Fancm, Stard9, Stx17, Traf7, C1ORF68, 2510039O18Rik, Tbc1d9, Msx1, Tmem207, Tspan32, Prmt3, Eif2a, Sox11, Kif9, Inhba, Pou2af3, Recql4, Limd1, Lipt2, Mitf, Crip3, Atg2b,
Mtrf1l, Nxn, Usp40, Slc4a5, Col8a1, Elovl7, Npbwr1, RNASET2, Tmem72, Lama1, Plekhg3, Raver1, Jak3, Tmem192, Sema3b, Ddx47, Slc30a5, Ace, Cflar, Gadd45gip1, Rel, Rinl, Slc39a13, Olfml1, Hmx1,
Pdpn, Dnajc1, Krt18, Smpdl3a, Gnpda2, Tbx15, Rgn, Trim7, Aldh2, Kdm5d, Uqcr10, Ogdhl, Tmem39a, Scgb3a1, Cd69, Steap1, Ebpl, Scarf2, Ly6g5b, Pde12, Endog, Gtf2e1, Ccdc15, Ca5a, Sostdc1,
Hpdl, Cpt1a, Zbtb49, Csgalnact2, Cdh5, Acy3, Rrm1, Dmxl1, Plekhg2, Spag4, Antkmt, Wdr86, Xirp1, Stra6, Usp39, Dmac2, Aldh1a3, LOC100505478, Tada2b, Cul4b, Esrrb, Clec4d, Dcaf11, Cyp2s1, Ddx52,
Azgp1, Cog7, Taf5, Nhs, C1ORF146, Ric3, Esrrg, Lgals2, Ddx31, Pcnx3, Brs3, C3ORF33, Oat, Lrrc52, Ube2u, Plekhn1, Ccdc61, Ca14, Fam81b, Abhd10, Hadhb, Usp8, Msgn1, Cklf, Nox1,
Ttc38, Txlng, Wls, Fam135a, Zkscan5, Abhd2, Rfxank, Folr1, Col11a2, Slc24a5, Prps2, Cog5, Wfdc2, Eogt, Vcam1, Bloc1s1, Pdgfrb, A2m, Pyroxd2, Aqp1, Cyp7a1, Slco1c1, Ms4a5, Gnai3, Hmox1,
Acad9, Or6f1, Galntl5, Hectd3, Olig3, Fastkd2, Igsf5, Gem, Slc22a15, Tc2n, Slc18a1, TAZ, Foxr1, Pcdhb1, Sod3, Eci2, Cab39l, C16ORF58, Tgfb2, Cgnl1, Mlf1, Pcdh9, Pdzd7, Efs, Abca13,
Plxnb2, Mavs, Enpp4, Gas2l1, Kcna7, Isca2, Srsf9, Erlin2, Pgpep1l, Iqgap1, Ttr, Znrf4, Catsper2, Top3b, Tysnd1, Srp68, Klf1, Armcx5, Agr2, Gemin5, Tmem237, Pnpo, Pcolce2, Mix23, Rgs5,
F5, Snap23, Loxl2, Gata1, Gga3, Ibtk, Pigv, F13a1, Ctnna1, C12ORF56, Tmc7, Rida, Il6ra, Igfbp2, Tbxas1, Pbxip1, C4ORF51, Gal3st2, Atp11c, Slc15a4, Zfp341, Kl, Wdr73, Gpx2, Foxa3,
Ing1, Mrpl13, Naglu, Abca4, Taar9, Tns1, Serpinf1, Tmem61, Ephx1, Plac8, Prkdc, Ttn, Cldn2, Atox1, Gan, Pkd2l1, Trpm7, Pm20d1, Ints4, Ddx59, Cldn16, Inmt, Tmem176b, Slc19a1, Trat1,
SAA2-SAA4

Down-regulated or lower (300):
Slc22a16, Ambn, Enpp3, Nupr1, Grhl1, Mbl2, Efhd1, H2ac15, Eif3m, LOC100132146, Prss12, Eras, Mettl22, Ccnl2, Dok3, Trappc9, Lap3, Ssh3, C16ORF91, Sqor, E2f1, Iffo2, Atp11b, Kcnh5, Gch1,
Fermt1, Smc4, Lrrc40, Lhx6, Rpap2, Gdf2, F2rl1, Zscan20, Kctd16, Xkr4, Tnrc18, Chst9, Ramp1, KIAA1598, Zfpl1, Cinp, Med6, Tbc1d10a, Rcc1, Bcl7c, Etv5, C10ORF54, Ddah1, Ada, B3gnt3,
Hsd17b4, Cav3, Tecpr1, Gphb5, Ndufb11, Arpp21, Chac2, Bhlha15, Pacrgl, Slc17a9, Icam5, Sirpb1a, Tesk2, Necap2, Lhx2, Rnasek, Hars2, Klk12, Gdf6, Camk2a, Hbs1l, Dclre1b, Nfu1, Rfc4, Erlec1,
Srpx2, Il23r, Sdhaf4, Smc5, Zdhhc4, Inpp1, Cybrd1, Serpinb11, Cox7a2, Crls1, Pdia5, Stmn4, Vax1, Dnase1l3, Tmem198, Spink1, Pgls, Cbx2, Jund, P3h3, OR2T8, Slc16a11, Serpina10, Cdc20, Zmat5,
Fbp2, Fgd6, Ebp, Rims3, Nemp1, Naa35, Rad51ap1, Plec, Extl3, Sgce, Smpd4, Zfp422, FUT10, Herc1, Deaf1, Ppp1r9b, Mettl8, Cwf19l1, Kras, Myoz1, Mgat1, Wdr5, Appbp2, Mid1ip1, Adam11,
Mfap2, Nox4, Agxt, Napepld, Tmem144, Ung, Angpt2, Slc25a38, Dgkg, Ereg, Ucma, Pla2r1, Sh3bp2, Dkkl1, Spint1, Snrnp70, Padi6, Rasl10a, Figla, Nars2, Pcdha7, Agpat1, Ncaph, Tlcd4, Rnf144b,
Epsti1, Arg1, Cd5, Dcaf12, Xpo1, C1ORF54, Arsi, Plac1, Tomm6, Pcdh1, C14ORF39, Slc3a1, Slc66a1, Get4, CHST6, Gtf2e2, Epn2, Hoxc12, Ciao3, Emp3, SERPINA1, Nedd4l, Peli1, Dgcr8, Dhfr,
Nxnl1, Etaa1, Enox1, Pla2g15, Cnga2, Ect2, Fgg, Comt, Ptpru, Cwc15, Oplah, Xrcc4, Rars2, Scgb3a2, Lect2, Mab21l3, Cdca7, Retreg1, Dab1, Mical1, Aadac, Rhebl1, Nop16, Il2rb, Klhl10,
Yipf4, Rnase10, Cd300e, Klhdc4, Vma22, Aco1, Tspyl1, Cdca5, Cldn8, Vti1b, Lsm11, Dgkk, Gnmt, Npy, Uhrf1, Gabra4, Sebox, Ube2h, Alkbh7, B3galnt1, Alas1, Psmb8, Fam110a, Alg3, Marcksl1,
Nup88, Wdr25, Slc33a2, Tmcc3, Metap2, Slc17a4, Lyplal1, Alpi, Kcnb1, Or10s1, Lsm2, Aup1, Rnpc3, Zswim3, Banp, Orc5, Gsta3, Phf23, Calb1, Ddx39b, Ssx2ip, Itgb7, Ppef2, Muc13, Lmbr1,
Cyria, Prss23, Gda, Tspan10, ZNF644, Pou4f3, Rfesd, Peli3, Plb1, SI, Xrcc2, Rassf1, Eif4ebp2, C1ORF123, Cdca3, Pum1, Gin1, Rabl2, Ccdc86, Nkd1, Alg9, Fubp1, Thap1, Fblim1, Fcrl1,
Acp2, C5ORF30, Proc, Zmynd11, Dync1li1, Mpo, Zswim1, Gck, Kri1, Pde1a, Dapk2, Pdzd4, Uqcrq, Polr3f, Ttc8, Lrrc42, Sptlc3, Rps6kb1, Tmem213, Kcnk16, Amacr, Eepd1, Lipg, Tdp1, Hspa1l
